Organism: Homo sapiens
Source: MSigDB 2026.2.Hs, Human Phenotype Ontology

Members (5):
ALG3 CIROZ EMILIN1 GLI3 PTH1R

Gene set: HP_COARCTATION_OF_THE_DESCENDING_AORTIC_ARCH
Coarctation of the descending aortic arch. Narrowing or constriction of the aorta localized to the region of the descending trunk of arch of aorta. [https://orcid.org/0000-0002-0736-9199]
Exact source: HP:0012305
